# nascent polypeptide-associated complex

Organism: Canis lupus familiaris
Source: Gene Ontology annotations
Aspect: cellular component
Evidence codes: IBA biological aspect of ancestor; IEA electronic annotation

A heterodimeric protein complex that can reversibly bind to ribosomes, and is located in direct proximity to newly synthesized polypeptide chains as they emerge from the ribosome.

Genes annotated directly (3):
- A0A8I3N6T2: part of, IEA
- NACA (nascent polypeptide associated complex subunit alpha): part of, IEA
- NACAD (NAC alpha domain containing): part of, IEA

Genes annotated directly: part of, IBA (4):
A0A8I3PEM0, A0A8I3PLV9, A0A8I3PNH9, BTF3

Identifier: GO:0005854
Synonyms: NAC; NACA
Parent terms: is a protein-containing complex; part of cytoplasm
